Organism: Mus musculus
Source: Gene Ontology annotations
Aspect: biological process
Evidence codes: IBA biological aspect of ancestor; IDA direct assay; IEA electronic annotation; IMP mutant phenotype; ISO sequence orthology; ISS sequence or structural similarity

Genes annotated directly (17):
- Akt1 (Akt serine/threonine kinase 1): involved in, IDA PMID:21712384; ISO; IEA
- Bag4 (BCL2-associated athanogene 4): involved in, IDA PMID:21712384
- Bloc1s6 (biogenesis of lysosomal organelles complex-1, subunit 6, pallidin): acts upstream of or within, IDA PMID:19116644 | involved in, IDA (occurs in podocyte) PMID:19116644
- Cfl1 (cofilin 1, non-muscle): involved in, ISO; IEA
- Dusp3 (dual specificity phosphatase 3 (vaccinia virus phosphatase VH1-related)): involved in, IMP (occurs in embryonic fibroblast) PMID:28759036; IEA; ISO
- Eef1a1 (eukaryotic translation elongation factor 1 alpha 1): involved in, ISS; IEA
- Erbb4 (erb-b2 receptor tyrosine kinase 4): acts upstream of or within, IDA PMID:8702723
- Garem1 (GRB2 associated regulator of MAPK1 subtype 1): involved in, ISS; IBA; IEA; ISO
- Gstp1 (glutathione S-transferase, pi 1): involved in, ISS
- Iqgap1 (IQ motif containing GTPase activating protein 1): involved in, IMP PMID:17563371; IEA; ISO
- Nucleolin (nucleolin multifunctional protein): acts upstream of or within, IDA PMID:8702723
- Pde8a (phosphodiesterase 8A): involved in, IMP PMID:23509299; IBA; IEA; ISO
- Plcg1 (phospholipase C, gamma 1): involved in, ISS; ISO
- Snx6 (sorting nexin 6): involved in, ISO; IEA
- Sox9 (SRY (sex determining region Y)-box 9): involved in, IDA PMID:21512138
- Stat5b (signal transducer and activator of transcription 5B): involved in, ISS; ISO
- Syap1 (synapse associated protein 1): involved in, IMP PMID:23300339; IEA; ISO

Genes annotated directly: involved in, ISS; IEA; ISO (11):
- Erbb2 (erb-b2 receptor tyrosine kinase 2)
- Foxc1 (forkhead box C1)
- Inpp5k (inositol polyphosphate 5-phosphatase K)
- Med1 (mediator complex subunit 1)
- Ptpn11 (protein tyrosine phosphatase, non-receptor type 11)
- Ptpn12 (protein tyrosine phosphatase, non-receptor type 12)
- Vil1 (villin 1)
- Zfp36 (zinc finger protein 36)
- Zfp36l1 (zinc finger protein 36, C3H type-like 1)
- Zfp36l2 (zinc finger protein 36, C3H type-like 2)
- Zpr1 (ZPR1 zinc finger)

Genes annotated directly: involved in, ISO (8):
Arpc2, Dab2ip, Git1, Dab2, Grk2, Rasa1, Egfr, Ireb2

Genes annotated directly: involved in, IEA; ISO (4):
- Mars1 (methionine-tRNA synthetase 1)
- Dusp22 (dual specificity phosphatase 22)
- Knstrn (kinetochore-localized astrin/SPAG5 binding)
- Snai2 (snail family zinc finger 2)

Genes annotated directly: involved in, IEA (10):
Actr3, Becn1, Cad, Cflar, Col1a1, Errfi1, Fos, Mcm7, Pdpk1, Ppp1r9b

GO term: cellular response to epidermal growth factor stimulus
Any process that results in a change in state or activity of a cell (in terms of movement, secretion, enzyme production, gene expression, etc.) as a result of an epidermal growth factor stimulus.
Identifier: GO:0071364
Synonyms: cellular response to EGF stimulus
Parent terms: is a response to epidermal growth factor; is a cellular response to growth factor stimulus
